Phenotype: chemical compound accumulation: increased (2-phenylethanol)
Species: Saccharomyces cerevisiae S288C
Database: Saccharomyces Genome Database phenotype annotations
Parent terms: is a chemical compound accumulation: increased

Genes whose perturbation gives this phenotype (13):
- ALD4 (aldehyde dehydrogenase (NADP(+)) ALD4): null, classical genetics, 11.37% increase in the concentration of 2-phenylethanol alcohol PMID:33502852
- ALD5 (aldehyde dehydrogenase (NAD(P)(+)) ALD5): null, classical genetics, 23.98% increase in the concentration of 2-phenylethanol alcohol PMID:33502852
- ALD6 (aldehyde dehydrogenase (NADP(+)) ALD6): null, classical genetics, 47.50% increase in the concentration of 2-phenylethanol alcohol PMID:33502852
- ARO3 (3-deoxy-7-phosphoheptulonate synthase ARO3): reduction of function, classical genetics PMID:37454208
- ARO4 (3-deoxy-7-phosphoheptulonate synthase ARO4): activation, classical genetics, >10-fold increase in the production of β-Phenylethyl alcohol PMID:1723662; reduction of function, classical genetics PMID:29744630
- ARO8 (bifunctional 2-aminoadipate transaminase/aromatic-amino-acid:2-oxoglutarate transaminase): null, homozygous diploid, 2-PE production increased by 85% compared to wt during fermentation PMID:33852023
- ARO9 (aromatic-amino-acid:2-oxoglutarate transaminase): null, homozygous diploid, 2-PE production increased by 38% compared to wt during fermentation PMID:33852023
- BAT2 (branched-chain-amino-acid transaminase BAT2): null, classical genetics, sorghum juice fermentation medium | α-amino nitrogen (270mg/ PMID:33397627
- CAN1 (arginine permease CAN1): null, classical genetics PMID:33204707
- CYS3 (cystathionine gamma-lyase CYS3): null, classical genetics PMID:33502852
- GAT1 (Gat1p): null, classical genetics PMID:33204707
- PDC6 (indolepyruvate decarboxylase 6): null, classical genetics, sorghum juice fermentation medium | α-amino nitrogen (270mg/ PMID:33397627; null, classical genetics, sorghum juice fermentation medium | α-amino nitrogen (65mg/L PMID:33397627
- TYR1 (prephenate dehydrogenase (NADP(+))): reduction of function, classical genetics PMID:29744630
